# INSR

Organism: Homo sapiens
Source: Harmonizome dataset KEA Substrates of Kinases
Set type: kinase
Association: substrate-kinase associations from low-throughput or high-throughput phosphoproteomics data
Measurement: association by data aggregation

insulin receptor. After removal of the precursor signal peptide, the insulin receptor precursor is post-translationally cleaved into two chains (alpha and beta) that are covalently linked. Binding of insulin to the insulin receptor (INSR) stimulates glucose uptake. Two transcript variants encoding different isoforms have been found for this gene. [provided by RefSeq, Jul 2008] (NCBI Entrez Gene Database, 3643)

Genes (121):
ABL1, ABL2, ABLIM1, ACTN1, ADAM12, ADRB2, ANAPC4, APP, ARFGAP3, ARHGAP5, ATP1A1, AXL, BAIAP2, BCAR1, BCR, BLVRA, BMX, CALD1, CALM1, CALM2, CALM3, CAV1, CBL, CD19, CD247,
CD3D, CD79A, CHRNB1, CLTC, CNOT12, CRYGC, CSF1R, CSK, CTTN, DDX3Y, DOK1, DYRK1A, EIF4H, ELP3, EPB41L2, EPHB2, EPOR, ERBB3, FABP4, FCGR2A, FER, FGFR1, FGR, FLT1, FNBP1,
FRS3, FUBP1, FXR1, FYN, GAB1, GAB2, HCK, HNRNPA0, HSPA4, HTR6, IGF1R, IL2RB, INSR, IRS1, IRS2, ITK, KIT, LAT, LCK, LPP, LYN, MAP4K1, MET, MPZL1, NEU1,
NFKBIA, NIT2, NTRK1, NTRK2, NTRK3, PAG1, PDGFRB, PDZD11, PHB1, PIK3R1, PIK3R3, PIKFYVE, PLEC, PPP1R12A, PPP1R8, PPP2CA, PRKCI, PSMB4, PTK2, PTK2B, PTPN1, PTPN6, PVR, RBM3, RGS16,
ROS1, RRAS, SH2B2, SH3BP2, SHC1, SOCS3, SRC, STAT5B, SYK, TRIM25, TSC2, VAV2, WWOX, YBX1, YES1, ZAP70, ZBTB33, ZC3HC1, ZFYVE16, ZNF24, ZNF264

Link: http://www.ncbi.nlm.nih.gov/gene/3643
